Organism: Homo sapiens
Source: Harmonizome dataset GO Biological Process Annotations 2025
Set type: biological process
Association: gene-biological process associations from curated gene annotations
Measurement: association by literature curation

Genes (13):
CALM1, CASR, STIM1, KCNMB1, KCNIP2, CASQ2, CALM2, KCNMB3, SYT1, RYR2, ASPH, KCNMB4, CALM3

Gene list: detection of calcium ion
The series of events in which a calcium ion stimulus is received by a cell and converted into a molecular signal. (Gene Ontology, GO_0005513)
Link: http://amigo.geneontology.org/amigo/term/GO:0005513
